Organism: Homo sapiens
Source: Enrichr library DSigDB
Set type: genes related to a drug: targets, kinase assay hits, perturbation signatures and literature links
Resource: http://tanlab.ucdenver.edu/DSigDB/DSigDBv1.0/

Genes (26):
APEX1, AR, ATAD5, BLM, CYP19A1, EHMT2, ESR1, KAT2A, KDM4E, MAPK1, MAPT, MBNL1, MPHOSPH8, NPSR1, NR1H4, PIM1, POLB, POLH, POLI, POLK, PPARD, PPARG, RECQL, TDP1, TP53,
VDR

Set: Mitoxantrone dihydrochloride
